Phenotype: Decreased resting energy expenditure
Species: Homo sapiens
Database: Human Phenotype Ontology gene annotations
Description: A reduction in the number of calories used per unit time.
Identifier: HP:0012340
Parent terms: is a Abnormal energy expenditure

Genes with this phenotype in their diseases (11):
- POMC (proopiomelanocortin): inherited obesity (OMIM:601665)
- ENPP1 (ectonucleotide pyrophosphatase/phosphodiesterase 1): inherited obesity (OMIM:601665)
- NR0B2 (nuclear receptor subfamily 0 group B member 2): inherited obesity (OMIM:601665)
- CARTPT (CART prepropeptide): inherited obesity (OMIM:601665)
- GHRL (ghrelin and obestatin prepropeptide): inherited obesity (OMIM:601665)
- AGRP (agouti related neuropeptide): inherited obesity (OMIM:601665)
- SDC3 (syndecan 3): inherited obesity (OMIM:601665)
- ADRB3 (adrenoceptor beta 3): inherited obesity (OMIM:601665)
- PPARG (peroxisome proliferator activated receptor gamma): inherited obesity (OMIM:601665)
- NGLY1 (N-glycanase 1): Alacrimia-choreoathetosis-liver dysfunction syndrome (ORPHA:404454, occasional)
- UCP3 (uncoupling protein 3): inherited obesity (OMIM:601665)
